# pesticide

Organism: Homo sapiens
Source: Harmonizome dataset GeneRIF Biological Term Annotations
Set type: biological term
Association: gene-biological term associations from literature-supported statements describing functions of genes
Measurement: association by literature curation

Genes (13):
CYP1B1, ACHE, NQO1, SOD2, OGG1, GSTM1, GSTP1, SLC6A3, CYP1A1, CYP17A1, XRCC1, GSTT1, PON1
